Gene list: PMC7218640 F1
Species: Homo sapiens
Database: Enrichr library PFOCR Pathways 2023
Study: PMC7218640
Set type: genes read from a pathway figure of a published paper
Resource: https://pfocr.wikipathways.org/

Genes (15):
- BCAT1 (branched chain amino acid transaminase 1)
- CCL18 (C-C motif chemokine ligand 18)
- E2F1 (E2F transcription factor 1)
- E2F3 (E2F transcription factor 3)
- GSK3B (glycogen synthase kinase 3 beta)
- HNRNPUL2 (heterogeneous nuclear ribonucleoprotein U like 2)
- IRX5 (iroquois homeobox 5)
- MAK (male germ cell associated kinase)
- MTOR (mechanistic target of rapamycin kinase)
- PIWIL4 (piwi like RNA-mediated gene silencing 4)
- STAT3 (signal transducer and activator of transcription 3)
- TCF4 (transcription factor 4)
- TCF7L2 (transcription factor 7 like 2)
- TP53 (tumor protein p53)
- XIAP (X-linked inhibitor of apoptosis)
